# biotin BOSS

Organism: Homo sapiens
Source: Enrichr library DSigDB
Set type: genes related to a drug: targets, kinase assay hits, perturbation signatures and literature links
Resource: http://tanlab.ucdenver.edu/DSigDB/DSigDBv1.0/

Genes (81):
- SLC19A3 (solute carrier family 19 member 3)
- DNTT (DNA nucleotidylexotransferase)
- PSIP1 (PC4 and SRSF1 interacting protein 1)
- BCL2 (BCL2 apoptosis regulator)
- EGF (epidermal growth factor)
- HPD (4-hydroxyphenylpyruvate dioxygenase)
- TNF (tumor necrosis factor)
- TP53 (tumor protein p53)
- MPO (myeloperoxidase)
- VEGFA (vascular endothelial growth factor A)
- CD53 (CD53 molecule)
- SLC25A16 (solute carrier family 25 member 16)
- ISYNA1 (inositol-3-phosphate synthase 1)
- ACP2 (acid phosphatase 2, lysosomal)
- H2AC20 (H2A clustered histone 20)
- MLLT3 (MLLT3 super elongation complex subunit)
- AURKB (aurora kinase B)
- NR2E3 (nuclear receptor subfamily 2 group E member 3)
- TUBE1 (tubulin epsilon 1)
- IL1B (interleukin 1 beta)
- INS (insulin)
- CYREN (cell cycle regulator of NHEJ)
- ABL1 (ABL proto-oncogene 1, non-receptor tyrosine kinase)
- OCLN (occludin)
- NHS (NHS actin remodeling regulator)
- ASRGL1 (asparaginase and isoaspartyl peptidase 1)
- IDE (insulin degrading enzyme)
- TXN (thioredoxin)
- NCOR2 (nuclear receptor corepressor 2)
- ERBB2 (erb-b2 receptor tyrosine kinase 2)
- HBB (hemoglobin subunit beta)
- TRAPPC9 (trafficking protein particle complex subunit 9)
- BTD (biotinidase)
- NGF (nerve growth factor)
- F9 (coagulation factor IX)
- ATP1B1 (ATPase Na+/K+ transporting subunit beta 1)
- HSPA4 (heat shock protein family A (Hsp70) member 4)
- ALB (albumin)
- CLDN3 (claudin 3)
- F3 (coagulation factor III, tissue factor)
- PRSS3 (serine protease 3)
- CASP3 (caspase 3)
- TNFAIP1 (TNF alpha induced protein 1)
- PC (pyruvate carboxylase)
- ATP8A2 (ATPase phospholipid transporting 8A2)
- EIF4A1 (eukaryotic translation initiation factor 4A1)
- IL2 (interleukin 2)
- RIN1 (Ras and Rab interactor 1)
- GCK (glucokinase)
- CSF2 (colony stimulating factor 2)
- MCCC2 (methylcrotonyl-CoA carboxylase subunit 2)
- OPTN (optineurin)
- GCG (glucagon)
- CYCS (cytochrome c, somatic)
- IL13 (interleukin 13)
- IL6 (interleukin 6)
- MAPK3 (mitogen-activated protein kinase 3)
- APRT (adenine phosphoribosyltransferase)
- DDR2 (discoidin domain receptor tyrosine kinase 2)
- KRIT1 (KRIT1 ankyrin repeat containing)
- CEACAM3 (CEA cell adhesion molecule 3)
- SLC7A1 (solute carrier family 7 member 1)
- EGFR (epidermal growth factor receptor)
- CDH2 (cadherin 2)
- PTBP2 (polypyrimidine tract binding protein 2)
- TAF8 (TATA-box binding protein associated factor 8)
- EZH2 (enhancer of zeste 2 polycomb repressive complex 2 subunit)
- PPARG (peroxisome proliferator activated receptor gamma)
- FN1 (fibronectin 1)
- PRDX2 (peroxiredoxin 2)
- APP (amyloid beta precursor protein)
- SLC25A20 (solute carrier family 25 member 20)
- SLC5A6 (solute carrier family 5 member 6)
- SOD1 (superoxide dismutase 1)
- LDHA (lactate dehydrogenase A)
- WDTC1 (WD and tetratricopeptide repeats 1)
- PANX1 (pannexin 1)
- KRT10 (keratin 10)
- NSD2 (nuclear receptor binding SET domain protein 2)
- HSPD1 (heat shock protein family D (Hsp60) member 1)
- TSC1 (TSC complex subunit 1)
